Organism: Homo sapiens
Source: Harmonizome dataset HMDB Metabolites of Enzymes
Set type: metabolite
Association: protein-metabolite associations by manual literature curation
Measurement: association by literature curation

Genes (34):
- P4HB (prolyl 4-hydroxylase subunit beta)
- APOA4 (apolipoprotein A4)
- DGAT1 (diacylglycerol O-acyltransferase 1)
- CD36 (CD36 molecule (CD36 blood group))
- PNLIPRP2 (pancreatic lipase related protein 2 (gene/pseudogene))
- LIPA (lipase A, lysosomal acid type)
- CES1 (carboxylesterase 1)
- APOC3 (apolipoprotein C3)
- APOA5 (apolipoprotein A5)
- PLB1 (phospholipase B1)
- PNPLA4 (patatin like domain 4, phospholipase and triacylglycerol lipase)
- CPT1B (carnitine palmitoyltransferase 1B)
- LIPE (lipase E, hormone sensitive type)
- CEL (carboxyl ester lipase)
- CPT2 (carnitine palmitoyltransferase 2)
- LIPG (lipase G, endothelial type)
- MGLL (monoglyceride lipase)
- LIPC (lipase C, hepatic type)
- PNLIPRP1 (pancreatic lipase related protein 1)
- DGAT2 (diacylglycerol O-acyltransferase 2)
- MTTP (microsomal triglyceride transfer protein)
- APOA1 (apolipoprotein A1)
- LIPF (lipase F, gastric type)
- MOGAT2 (monoacylglycerol O-acyltransferase 2)
- PNPLA3 (patatin like domain 3, 1-acylglycerol-3-phosphate O-acyltransferase)
- CETP (cholesteryl ester transfer protein)
- APOB (apolipoprotein B)
- PNLIP (pancreatic lipase)
- CPT1A (carnitine palmitoyltransferase 1A)
- MOGAT3 (monoacylglycerol O-acyltransferase 3)
- SLC27A1 (solute carrier family 27 member 1)
- APOE (apolipoprotein E)
- MOGAT1 (monoacylglycerol O-acyltransferase 1)
- LPL (lipoprotein lipase)

Set: TG(22:2(13Z,16Z)/20:4(8Z,11Z,14Z,17Z)/22:6(4Z,7Z,10Z,13Z,16Z,19Z))
Link: http://www.hmdb.ca/metabolites/HMDB54599
